GO term: heart trabecula morphogenesis
Species: Bos taurus
Database: Gene Ontology annotations
Description: The process of shaping a trabecula in the heart. A trabecula is a small, often microscopic, tissue element in the form of a small beam, strut or rod, which generally has a mechanical function. Trabecula are usually but not necessarily, composed of dense collagenous tissue.
Identifier: GO:0061384
Parent terms: is a trabecula morphogenesis
Child terms with annotated genes: ventricular trabecula myocardium morphogenesis (4); heart trabecula formation (4)
Aspect: biological process
Evidence codes: IEA electronic annotation; ISS sequence or structural similarity

Genes annotated directly (4):
- NOG (noggin): involved in, IEA
- BMP7 (bone morphogenetic protein 7): involved in, IEA
- NOTCH1 (notch receptor 1): involved in, IEA
- S1PR1 (sphingosine-1-phosphate receptor 1): involved in, ISS; IEA

Further genes annotated to more specific terms (7):
BMP10, MED1, ADGRG6, FKBP1A, FOXH1, ENG, TEK
